# NON RARE IN EUROPE: Vitiligo ORPHA:3435

Organism: Homo sapiens
Source: Enrichr library Orphanet Augmented 2021
Set type: genes associated with a disease
Resource: http://www.orphadata.org/

Genes (102):
HPCAL4, GYPC, AMPH, RASGRP2, NLRP1, SLC2A3, SNPH, CELF2, NEFM, NSG1, NAP1L3, FAM193B, ADAM23, CNR1, SH2D3C, STMN3, S1PR1, BACH2, ADD2, MAP3K12, CROCC, TTYH2, NEFL, SLC35F1, SIN3B,
SALL2, SYT11, POU3F1, CCDC184, VIM, DTX3, LIMD2, ADAMTS10, LRRC4B, LTBP4, FYN, SFRP2, SDK2, GNG2, GPR162, SOX10, APBA2, CACNA2D2, WDR86, KRABD3, ARAP3, DCHS1, TBKBP1, KIF21B, TSPAN18,
BTBD17, GAREM2, GABBR1, PPM1F, KSR1, SYT6, TAMALIN, ATP8B2, GRAMD1A, ZNF853, MMP17, SLC7A3, FXYD7, FOXD3, AKT3, PHC1, PNMA3, SOX8, HDAC5, NLGN3, BEX4, TUBA1A, GNAO1, GLI1, TENM1,
ZNF589, GAL3ST4, ZCCHC18, PHF1, LBH, PLP1, CHST2, NTNG2, NELL2, AGPAT4, RNF157, PDZD4, TMCC2, PAX3, USP44, HAPLN3, CCDC136, ST6GALNAC3, EVL, TRIB2, MAP7D1, POU6F1, IFFO1, PLEKHO1, STAT5B,
APBB1, ROBO3
